Set: Secretory Meningioma
Species: Homo sapiens
Database: Harmonizome dataset DisGeNET Gene-Disease Associations
Link: https://www.disgenet.org/browser/0/1/0/C1384406
Set type: disease
Association: gene-disease associations curated from genetic association studies
Measurement: genetic association by data aggregation from genome-wide association and other genetic association studies

Genes (16):
SMO FN1 PTEN PGR CSTB NHERF1 BAP1 CTSL NF2 CST3 AKT1 HES1 KLF4 ALAD TRAF7 MLLT10
